# 15958054-Table3

Organism: Homo sapiens
Source: Harmonizome dataset GeneSigDB Published Gene Signatures
Set type: PubMedID
Association: gene-PubMedID associations by PubMedID of publication reporting gene signature
Measurement: association by data aggregation

Genes (35):
PLAT CEBPE S100A4 CRIP1 PON2 ADH1A HLA-DRB5 FOS CEACAM3 PPP1R14A HLA-DRA AKR1C3 ADH1B FKBP1B SERPINE2 PROCR MKNK2 APOC1 CEACAM8 MYC ANK3 STMN3 HLA-DQB1 HLA-DRB3 RARRES1
TM4SF4 CEACAM6 ADH1C AKR1C2 CYP1B1 FABP1 CTNNB1 KRT19 TGFBI KLK6

Study: PMID:15958054
Link: http://genesigdb.org/genesigdb/signaturedetail.jsp?signatureId=15958054-Table3
